# retinitis pigmentosa 31

Organism: Danio rerio
Source: Alliance of Genome Resources disease annotations
Evidence codes: IEA electronic annotation

A retinitis pigmentosa that has material basis in mutation in the TOPORS gene on chromosome 9p21.

Associated genes (2):
- toporsa (topoisomerase I binding, arginine/serine-rich a): implicated via orthology, IEA based on TOPORS (Hsa)
- toporsb (topoisomerase I binding, arginine/serine-rich b): implicated via orthology, IEA based on TOPORS (Hsa)

Identifier: DOID:0110391
Synonyms: RP31; TOPORS-related condition; TOPORS-RELATED DISORDERS; TOPORS-related retinopathy
Parent terms: is a retinitis pigmentosa
